# negative regulation of mast cell chemotaxis

Organism: Homo sapiens
Source: Gene Ontology annotations
Aspect: biological process
Evidence codes: IMP mutant phenotype

Any process that decreases the rate, frequency or extent of mast cell chemotaxis. Mast cell chemotaxis is the movement of a mast cell in response to an external stimulus.

Genes annotated directly (1):
- RIN3 (Ras and Rab interactor 3): acts upstream of, IMP (has input KIT; occurs in mast cell) PMID:23185384

Identifier: GO:0060755
Parent terms: is a negative regulation of leukocyte chemotaxis; is a regulation of mast cell chemotaxis
Regulates: negatively regulates mast cell chemotaxis
